trappii protein complex
Homo sapiens, Harmonizome dataset GO Cellular Component Annotations 2015

A complex that mediates intra-Golgi traffic, Golgi exit, endosome-to-Golgi traffic, and the trafficking of autophagy proteins from Golgi to the pre-autophagosomal structure. Binds to a component of the COPI coat. In yeast it includes the following subunits: Bet3 (as homodimer), Bet5, Tca17, Trs20, Trs23, Trs31, Trs33, Trs65, Tr120, Tr130. The whole complex is thought to dimerize with itself. (Gene Ontology, GO_1990071)

Link: http://amigo.geneontology.org/amigo/term/GO:1990071
Set type: cellular component

Genes (1):
TRAPPC10
